# Joubert syndrome 13

Organism: Homo sapiens
Source: Alliance of Genome Resources disease annotations
Evidence codes: IAGP association of genotype and phenotype

A Joubert syndrome that has material basis in homozygous or compound heterozygous mutation in the TCTN1 gene on chromosome 12q24.

Associated genes (1):
- TCTN1 (tectonic family member 1): implicated, IAGP

Identifier: DOID:0110982
Synonyms: JBTS13
Parent terms: is a Joubert syndrome
